Set: Abnormal Palatal Shelf Fusion At Midline MP:0009887
Species: Mus musculus
Database: Enrichr library MGI Mammalian Phenotype Level 4 2024
Set type: genes associated with a phenotype
Resource: http://www.informatics.jax.org/

Genes (30):
Esrp1, Wdr19, Fras1, Tgfbr3, Hoxa2, Gli2, Ntn1, Flna, Ap2b1, Kcnj13, Pds5b, Tgfb3, Mmachc, Sgpl1, Tbx1, Hhat, Fgfr2, Rspo2, Msx1, Schip1, Chd7, Foxn3, Pdgfc, Tbx3, Prrx1,
Tshz1, Ncoa6, TP63, Tcof1, Shox2
